Disease: mesenchymal chondrosarcoma
Species: Rattus norvegicus
Database: Rat Genome Database disease ontology annotations
Description: A rare aggressive variant of chondrosarcoma, characterized by a biphasic histologic pattern of small compact cells intermixed with islands of cartilaginous matrix. Mesenchymal chondrosarcomas have a predilection for flat bones; long tubular bones are rarely affected. They tend to occur in the younger age group and are highly metastatic. (DeVita Jr et al., Cancer: Principles & Practice of Oncology, 3d ed, p1456)
Identifier: DOID:4545
Synonyms: Mesenchymal Chondrosarcomas
Parent terms: is a chondrosarcoma
Evidence codes: ISO sequence orthology

Genes annotated directly (5):
- Bcl2 (BCL2, apoptosis regulator): ISO from CTD PMID:12817616
- Cd99 (CD99 molecule (Xg blood group)): ISO from CTD PMID:12817616
- Il1a (interleukin 1 alpha): ISO from CTD PMID:12817616
- Mki67 (marker of proliferation Ki-67): ISO from CTD PMID:12817616
- Pdgfra (platelet derived growth factor receptor alpha): ISO from CTD PMID:12817616
